# Activated T cell, Spleen, Melanoma

Organism: Mus musculus
Source: CellMarker 2.0
Tissue: Spleen
Condition: Melanoma

Marker genes (3):
- Tnfrsf4 (tumor necrosis factor receptor superfamily, member 4): experiment (PMID 32929269)
- Granzyme B: experiment (PMID 32929269)
- Interferon γ: experiment (PMID 32929269)

Cell Ontology: CL:0000084
Papers: In vivo detection of antigen-specific CD8 + T cells by immuno-positron emission tomography. Nature methods 2020 (PMID 32929269)
